regulation of protein transport
Homo sapiens, Harmonizome dataset GO Biological Process Annotations 2015

Any process that modulates the frequency, rate or extent of the directed movement of a protein into, out of or within a cell, or between cells, by means of some agent such as a transporter or pore. (Gene Ontology, GO_0051223)

Link: http://amigo.geneontology.org/amigo/term/GO:0051223
Set type: biological process

Genes (558):
TNFRSF4, TRIM27, NLRP1, LACRT, TBC1D10C, UTS2, CAMK4, DMTN, REST, VTCN1, ZPR1, UQCC2, DRD3, C1QTNF12, KCNA5, EGFR, GLMN, CCL3, MDFI, VAMP2, CLOCK, CDC50B, GLP1R, IFNG, ALOX15B,
ABCC8, PRKACA, TGFB2, XPO1, PTGS2, SPCS3, CD34, NF1, PPARD, OGA, PFKFB2, IL23A, PARP10, IL1A, LRRC32, FFAR2, VPS28, TFAP2B, FAF1, CCL5, LYPLAL1, BMP7, CABP1, RFX6, CCL19,
KCNB1, GSK3B, CDH1, THRA, FAM89B, RHBDF2, ARRB1, TLR2, IRS1, CDK1, DNAJC1, OAZ2, GAS6, CD40LG, TLR5, HCAR2, OAZ1, GPER1, GNAQ, LATS1, RFX3, MED1, AKT2, WNT3A, UHMK1,
GPLD1, IL18, CD38, ZIC1, PAEP, HADH, PLA2G6, EGF, CHERP, IL4R, ECT2, NRXN1, PARP1, SHH, HYAL2, C5, CHIA, SEC24A, TRIM28, CNST, APOD, PRKAR2B, FZD7, PDE3B, GREM1,
ADIPOQ, BMP8A, DNAJA1, PTPN11, SFN, TPR, WNT5A, CCDC22, ARFIP1, PYDC1, CHRM3, ISL1, TNFSF15, SSC5D, SSTR3, HSP90AB1, BCL3, MFF, SYBU, SRGN, DNM1L, TLR9, ZNF384, CACNA2D2, TLR3,
B3GAT3, NEUROD1, TLR4, RBM22, SPHK1, CACNA1C, MIEF1, CRH, TEK, SYT5, GCC2, ATG5, ERBB4, NOD2, SCFD1, MAPK7, PDE2A, PPM1A, GATA3, CRP, TNFRSF21, NR0B2, BLK, LITAF, TACC3,
BTN2A2, PLA2G1B, PHPT1, IL12B, FAM3D, TNFRSF14, CDK5R1, F2RL1, EDAR, TGFB1, GHRL, SMO, XPO4, LYPLA1, STXBP4, DAB2, FZD1, G6PC2, TRIM16, ANGPT1, APOA1, NR1D1, RAB11FIP3, UCN3, MAPK14,
RAB11FIP1, SLC25A4, CD27, CARMIL2, IRS2, VAMP3, XBP1, RAB11FIP5, HLA-E, PPIA, GPAM, IPO5, ADAM9, UBR5, PPP3R1, KANK1, ACSL3, CLEC9A, PSMD10, TLR10, CDKN1A, ICE1, C2CD5, RGCC, NDFIP1,
DACT1, FIS1, PARL, CLEC5A, INPP5K, ADRA2A, NPFF, BRSK2, IL5, PTGER4, NDEL1, SMAD3, AIM2, CEP131, RHBDF1, DMAP1, PPP3CA, FLNA, ADAM8, P2RX7, DRD4, ITGB1BP1, PIM3, BMPR1A, MYO1C,
CSK, MTNR1B, PIK3R2, FFAR1, HMGCR, SRI, RAP1A, RBPMS, INHBB, ATP5IF1, NODAL, RHBDD3, PDZK1, PKIA, SLC30A8, CARTPT, IL18R1, CSF1R, CNR1, TLR8, TNFSF4, ADRA2C, SEC11C, EMD, FKBP1B,
INS, CAMK1, TNFRSF1A, GIP, FGA, STX4, TRH, IL26, KCNE1, G3BP2, KCNG2, MBTPS1, LILRB1, TLR1, KCNS3, PPP3CB, PRKCA, PTPN1, GOPC, FOXP3, EFNA5, IL2, GCG, DYRK2, SRC,
ABL2, PRKCE, SLC16A1, STX1A, ABL1, IL36RN, NR1H2, SLC2A1, PRKAR1A, IL13, MTOR, AKAP5, LRP5, MARCKS, SFRP2, IL6, CD276, OPRM1, FGG, TONSL, TCAF2, KCNC2, BMP4, LYN, CHRM1,
PFKL, PLK3, BAD, OGG1, RBP4, GJA1, NLRP12, MXI1, PKIG, SERGEF, UACA, YWHAB, CRTAM, TNFSF14, ITPR3, ACHE, TCF7L2, SFRP1, C2CD2L, SEC11A, SNX3, SYT9, VAMP7, HNF4A, IL1B,
NDFIP2, GAPVD1, SYK, RSAD2, SFRP5, SLC25A5, NLRP3, ENSA, SYTL4, CIB1, SAA1, PRDX1, CCR7, NLGN2, RIGI, MTCL1, CIDEA, PCK2, RAB23, CASP5, CD36, NLRP2, RHOA, APOA2, GOLPH3L,
NFKBIA, TGFBR1, ANKRD1, LRP1, HDAC3, PDE8B, AGTR2, LRRK2, NFKBIE, CLEC6A, SLC9A1, CDC50A, PRKN, PSMD9, KPNA1, MIDN, IGF1, PYCARD, PRKACG, PDX1, SCAMP5, AKAP6, ERP29, SPCS2, RAB11A,
FOXP1, TCAF1, TGFB3, OR51E2, PKD1, DNAJC27, GLUL, IL33R, SLC25A6, TARDBP, GLI3, STING1, AXIN1, CSF3, IRF3, PANX1, SLC2A2, CD40, CYLD, RAPGEF3, MYRIP, PINK1, PBLD, TENM1, MDFIC,
PIK3R1, HTR2B, RANGAP1, FCN1, GDI1, SNAI2, SP100, BMAL1, PKDCC, KCNN4, VEGFC, TNFRSF9, IL10, SYT7, PPID, CD58, FBXW11, RPH3AL, CEP290, DRD2, PRKAR2A, PRKCZ, TLR6, SSTR5, CARD8,
ADRB1, FOXA2, PIK3C3, SLC51B, SIRT1, OXCT1, FGB, SH3TC2, TXN, STXBP5L, SMAD4, USP17L2, UCP2, IFNAR1, BAMBI, MDM2, NR1H3, CPT1A, PTPN14, MIF, BANK1, FFAR4, HIF1A, ANP32B, SEC16B,
NLRP10, TWIST1, NFKBIL1, C1QTNF3, SOX4, CHP2, P3H1, SIDT2, ITPR2, TRIP6, GJA5, JUP, CD274, ITPR1, SUFU, TRAF2, MCU, F2R, PARK7, SERP1, TLR7, IL33, CEMIP, ANG, IFI27,
EPHA5, FNDC1, PKD2, CLEC4E, GPR68, SREBF1, PER2, CASP1, PRKACB, SIRT4, KRT20, CDK5, TNF, PCM1, SPCS1, ANK3, EDA, DOC2B, CACNA1D, PPM1B, LEP, PDCD5, CACNA1A, HAX1, SNX12,
RAPGEF4, VAMP4, NKX6-1, NOS2, GHSR, PRKAR1B, SEMA5A, MAVS, MYO18A, AACS, MIEF2, NDUFAF2, IFNA2, CACNA1E, DPH3, ANXA4, SORL1, CDC42, CAPN10, WWTR1, GLUD1, LCP1, DAB2IP, CD14, KCNJ11,
RAB29, PCSK1, SNAP25, RAB8A, TRAF6, RBCK1, C5AR2, SLC8B1, CD2, BARD1, STXBP1, CLTRN, CDK16, ANXA1, DACT3, APC2, CADM1, BMP6, IQGAP1, FGR, ACVR1C, JAK2, GOLPH3, PFKM, GIPR,
GCK, AXIN2, RABGEF1, WWP2, PCNT, CHP1, LGR4, BCAS3
